Organism: Homo sapiens
Source: Enrichr library Azimuth 2023
Set type: marker genes of a cell type
Resource: https://azimuth.hubmapconsortium.org/

Genes (9):
- LINC01170 (long independently transcribed non-coding RNA 1170)
- EPHA7 (EPH receptor A7)
- PRR16 (proline rich 16)
- VIP (vasoactive intestinal peptide)
- ADAMTS19 (ADAM metallopeptidase with thrombospondin type 1 motif 19)
- NPR3 (natriuretic peptide receptor 3)
- ASIC4 (acid sensing ion channel subunit family member 4)
- FNDC1 (fibronectin type III domain containing 1)
- SHISA8 (shisa family member 8)

Set: Motor Cortex-cluster-VIP+ FNDC1+ Layer 1-3 GABAergic Neuron
